microRNA set: DCLRE1B
Species: Homo sapiens
Database: miEAA, miRTarBase mature

microRNAs (5):
hsa-miR-320b hsa-miR-378a-3p hsa-miR-320a-3p hsa-miR-331-3p hsa-miR-484
